Gene list: Glycosuria
Species: Homo sapiens
Database: Enrichr library DisGeNET
Set type: genes associated with a disease
Resource: https://www.disgenet.org

Genes (43):
- COX20 (cytochrome c oxidase assembly factor COX20)
- ZFP57 (ZFP57 zinc finger protein)
- SLC5A2 (solute carrier family 5 member 2)
- NSMCE2 (NSE2 SUMO ligase component of SMC5/6 complex)
- HYMAI (hydatidiform mole associated and imprinted)
- SLC16A12 (solute carrier family 16 member 12)
- TACO1 (translational activator of cytochrome c oxidase I)
- SLC2A2 (solute carrier family 2 member 2)
- GATA6 (GATA binding protein 6)
- CLCN5 (Cl-/H+ antiporter 5)
- COX14 (cytochrome c oxidase assembly factor COX14)
- MT-TN (mitochondrially encoded tRNA asparagine)
- ETFA (electron transfer flavoprotein subunit alpha)
- SLC5A1 (solute carrier family 5 member 1)
- STAT3 (signal transducer and activator of transcription 3)
- COA7 (cytochrome c oxidase assembly factor 7)
- ABCC8 (ATP binding cassette subfamily C member 8)
- PET100 (PET100 cytochrome c oxidase chaperone)
- FAN1 (FANCD2 and FANCI associated nuclease 1)
- EIF2AK3 (eukaryotic translation initiation factor 2 alpha kinase 3)
- COX6B1 (cytochrome c oxidase subunit 6B1)
- GCK (glucokinase)
- KCNJ11 (potassium inwardly rectifying channel subfamily J member 11)
- GYS2 (glycogen synthase 2)
- HNF4A (hepatocyte nuclear factor 4 alpha)
- ETFB (electron transfer flavoprotein subunit beta)
- ATP7B (ATPase copper transporting beta)
- SCO1 (synthesis of cytochrome C oxidase 1)
- COX10 (cytochrome c oxidase assembly factor heme A:farnesyltransferase COX10)
- INS (insulin)
- PDX1 (pancreatic and duodenal homeobox 1)
- MT-TS1 (mitochondrially encoded tRNA serine 1 (UCN))
- LMNA (lamin A/C)
- COA8 (cytochrome c oxidase assembly factor 8)
- EHHADH (enoyl-CoA hydratase and 3-hydroxyacyl CoA dehydrogenase)
- COA5 (cytochrome c oxidase assembly factor 5)
- CTNS (cystinosin, lysosomal cystine transporter)
- HNF1B (HNF1 homeobox B)
- ETFDH (electron transfer flavoprotein dehydrogenase)
- SLC34A1 (solute carrier family 34 member 1)
- ALDOB (aldolase, fructose-bisphosphate B)
- FASTKD2 (FASTK mitochondrial RNA regulator 2)
- PLAGL1 (PLAG1 like zinc finger 1)
